Organism: Homo sapiens
Source: Harmonizome
Sets of proteins targeted by drugs by manual literature curation

IGHG1 (3-(10-METHYL-ANTHRACEN-9-YL)-PROPIONIC ACID)
ALPP, IGKC (METHYL-PHOSPHONIC ACID MONO-(4-NITRO-PHENYL) ESTER)
RHOB, SNAP25 (Botulinum Toxin Type A)
MB (Methyl Isocyanide)
FGFR1 (3-(3-methoxybenzyl)-1H-pyrrolo[2,3-b]pyridine)
PDPK1 (3-[1-(3-AMINOPROPYL)-1H-INDOL-3-YL]-4-(1H-INDOL-3-YL)-1H-PYRROLE-2,5-DIONE; A maleimide that has formula C23H20N4O2. (Chemical Entities of Biological Interest Ontology, CHEBI_41059))
F2 (1-ETHOXYCARBONYL-D-PHE-PRO-2(4-AMINOBUTYL)HYDRAZINE)
PKM (6-(2-fluorobenzyl)-2,4-dimethyl-4,6-dihydro-5H-thieno[2',3':4,5]pyrrolo[2,3-d]pyridazin-5-one)
PKIA, PRKACA ((2S)-2-(4-CHLOROPHENYL)-2-[4-(1H-PYRAZOL-4-YL)PHENYL]ETHANAMINE)
ADAMTS5 ((2R)-N~4~-hydroxy-2-(3-hydroxybenzyl)-N~1~-[(1S,2R)-2-hydroxy-2,3-dihydro-1H-inden-1-yl]butanediamide)
HPGDS (4-(BENZHYDRYLOXY)-1-[3-(1H-TETRAAZOL-5-YL)PROPYL]PIPERIDINE)
MIF (3-(4-HYDROXYPHENYL)-4,5-DIHYDRO-5-ISOXAZOLE-ACETIC ACID METHYL ESTER)
GLO1 (methyl 4-(2,3-dihydroxy-5-methylphenoxy)-2-hydroxy-6-methylbenzoate)
NOS3 (N-(Chlorophenyl)-N'-Hydroxyguanidine)
GRIA2 ((3R)-3-cyclopentyl-7-[(4-methylpiperazin-1-yl)sulfonyl]-3,4-dihydro-2H-1,2-benzothiazine 1,1-dioxide)
PLAU (4-(2-AMINOETHOXY)-3,5-DICHLORO-N-[3-(1-METHYLETHOXY)PHENYL]BENZAMIDE)
BACE1 (N~3~-BENZYLPYRIDINE-2,3-DIAMINE)
F2 (D-leucyl-N-(4-carbamimidoylbenzyl)-L-prolinamide)
PPARG (2-{5-[3-(7-PROPYL-3-TRIFLUOROMETHYLBENZO[D]ISOXAZOL-6-YLOXY)PROPOXY]INDOL-1-YL}ETHANOIC ACID)
FBP1 (2,5-DICHLORO-N-[5-METHOXY-7-(6-METHOXYPYRIDIN-3-YL)-1,3-BENZOXAZOL-2-YL]BENZENESULFONAMIDE)
CALM1, METAP2, RNASE1, TPI1 (2-Methyl-2-Propanol)
CASP1, IL1B (VX-765)
ARF1, CYTH2 (1,6,7,8,9,11A,12,13,14,14A-DECAHYDRO-1,13-DIHYDROXY-6-METHYL-4H-CYCLOPENT[F]OXACYCLOTRIDECIN-4-ONE)
SORD (Cp-166572, 2-Hydroxymethyl-4-(4-N,N-Dimethylaminosulfonyl-1-Piperazino)-Pyrimidine)
CSNK2A1 (N,N'-DIPHENYLPYRAZOLO[1,5-A][1,3,5]TRIAZINE-2,4-DIAMINE)
FOLH1 ((2S)-2-{[HYDROXY(4-IODOBENZYL)PHOSPHORYL]METHYL}PENTANEDIOIC ACID)
AKR1B1, GNAT1, NOS3 (Hydroxydimethylarsine Oxide)
PKM (1-(2,3-dihydro-1,4-benzodioxin-6-ylsulfonyl)-4-[(4-methoxyphenyl)sulfonyl]piperazine)
GALE, GLT6D1, GYG1 (Uridine-5'-Monophosphate Glucopyranosyl-Monophosphateester)
CSNK2A1 (1,2,5,8-tetrahydroxyanthracene-9,10-dione; A tetrahydroxyanthraquinone having the four hydroxy groups at the 1-, 2-, 5- and 8-positions. (Chemical Entities of Biological Interest Ontology, CHEBI_37495))

Collection: DrugBank Drug Targets
